MED12 (mediator complex subunit 12) (part 3 of 7)
Homo sapiens, GTRD 20.06

Method: at least one ChIP-seq meta-cluster of the factor in the promoter, -1000 to +100 bp from the transcription start site

Bound genes, continued:
TIMM17A, RANBP9, CD36, RN7SL369P, AL360268.2, KANK2, PMEL, SLC25A12, GARNL3, C8orf44, ACTR2, AC099343.2, ASAP1, RNU7-51P, DOCK11, LIPT2, SNX5, MON2, DSCC1, SPINT2, ABI1, LHPP, BEND5, EID3, KIFC3,
ZNRD2, ENSG00000275733, PPP3R1, DDR1, AC079313.2, MYO1D, ENSG00000273724, PRNP, EEF1A1P23, AL162591.2, MYH11, COL4A5, NFKB1, RLIMP1, DOCK7, AHI1-DT, MTIF2, TANC1, SNAPC3, CSTF3, AC010280.3, TRNP1, ENSG00000214189, TOM1L2, MCTS2,
MAFTRR, NDUFAF6, AC020891.1, CACNB4, RECQL4, ENSG00000272250, DDR2, HM13-AS1, FUZ, RPS15P1, ISY1-RAB43, SERPINB8, AL391262.1, AC145285.3, ITGB1, YWHAZ, SERPINH1, MIR4470, LOC100286962, ERO1B, SHPK, RNY1P15, ZNF311, OSTC, SAP30L-AS1,
SLIRP-OT1, VTRNA1-2, TSNARE1, ENSG00000215367, SOX2-OT, SNORA80D, ACAA1, TMEM100, SET, LYSMD3, AC008121.3, LOC101929609, NFX1, ROBO1, NES, BTBD10, CHRNA1, AC113418.1, AC011468.5, ARHGEF11, FLACC1, GTF3C2-AS1, IPO7, GNAO1, H2AC6,
EHBP1L1, ZBTB20, RNU7-156P, PHB1, IPO11, MPDZ, EXTL2, DNAJA4, TBCEL, MRGBP, GLB1L2, ENSG00000253801, RPP25L, RAB4B, ENSG00000254363, TCTA, ZMYND12, TJAP1, C1orf52, HSPA4L, CLCN1, ZNF692-DT, UMODL1, SLC22A5, CALCOCO2,
ENSG00000244541, RHCG, C19orf53, GSEC, TRIM11, BCLAF3, MAP2K5, HS3ST3B1, ARAP2-AS1, ENSG00000277718, SLC27A6, OGG1, RGS5, ENSG00000226445, RN7SL716P, ST3GAL5, ENSG00000229715, LOC124900202, ST20-MTHFS, VWA2, ENSG00000274322, SMIM10L2B, TXNL4B, TMEM167A, NUTM1,
ARFGEF1, MBD4, YARS2, RN7SL217P, RNY4, IFIT3, TRIM16L, DNAAF4-CCPG1, PLXND1, LYN, FAM13C, SLC26A2, GDF11, AP4S1, AC099541.1, PRSS59P, MIR4449, FBXL17, HEXA, SMPD4, AC144831.1, CMPK2, HECA, PTGIS, ENSG00000272195,
LDLR, CEP44, KCTD8, PRR4, AC005332.4, MLF1-DT, SNORD17, CYBC1, NABP2, ZNF410, AL157413.1, UBE2Z, USP2-AS1, ENSG00000205596, FDXACB1, SYDE2, MAPK7, CASKIN2, RNU6-495P, CENPM, AL109741.3, DDB2, SBF2, PARP14, GPR141,
ATAD1, STAG3L4, DOLPP1, GPSM1, FHL1, NOL4L, VPS9D1, CDK2AP1, ZNF540, ENSG00000213558, IDH1, ABCA3, RTL6, MIR3147, SF1, ZNF599, ZCRB1, PACS1, CTDSP2, ORC4, SLC46A3, ZBTB7B, NORAD, MPZL2, COG5,
SLC20A2, SKP1, WDR70P1, DNAJA2, MAP3K6, ZKSCAN8, PICALM, ZNF684, CD320, NPHP1, KPNB1, PPCDC, BTG3-AS1, CCDC137, LINC01229, TRAPPC14, ENSG00000270896, RAB27B, Vault-3, GSKIP, C1orf220, ATAT1, RN7SL869P, TMIGD3, TMEM200B,
MTND4P22, AC024560.1, AHRR, CAPZB, CIB4, CAPS2, LLGL1, ZFP37, PRAG1, TRAJ22, BTBD3-AS1, SCAMP3, AL117332.1, C9orf72, KLHL9, RELL1, FCF1P9, DHRS4, RPL24, AC010761.6, UGCG, TSEN2, VILL, SLC43A3, ZNF490,
FAM76A, ENSG00000242154, CLCN7, ZNF766, ZSCAN30, ENSG00000232352, BNIP3L, PLCG1, MPDU1, LOC112268136, ENSG00000234832, BEST3, SMAP2, SLC25A5, STAMBP, ENSG00000256514, ENSG00000254552, IAH1, AGBL3, RNF14, SMURF2, MIR584, SLC60A2, AC009120.4, ENSG00000267712,
ZNF292, NADK2, LRRCC1, WFDC3, ENSG00000275646, LINC00652, PPP1R3B, CAPN10-DT, ENSG00000269014, NUDT5, ENSG00000224086, LINC01256, SCARNA7, EIF2AK3, SUFU, RPL7AP47, ZFP90, HACL2, YLPM1, RNA5SP40, PHF2, AKAP13, ENSG00000258915, LOC100419318, CTHRC1,
TMEM30CP, DNAAF11, PNMA1, ZBTB44-DT, SLC27A5, PPM1F, ABCA6, UBXN2A, DUSP5, NEURL3, BRD3, CYB5B, AC006449.6, ENSG00000256721, ZDHHC1, BCL2L1, ZSWIM8, MEF2A, ZNF426, AC132872.3, GALK2, LINC02226, LOC105369885, ENSG00000271587, MIR320B1,
PDK4, AL353771.1, PPT2-EGFL8, ENSG00000240490, P2RX4, DTX2, AC099509.2, TTLL12, SPECC1L-ADORA2A, MYB, LOC124905166, LINC00297, LOC124900557, ERBIN, ATXN2L, FAN1, SETDB1, EIF2B1, AGTPBP1, MSN, AL133551.1, TRIM25, NEK5, ENSG00000282996, SMTN,
ENSG00000256843, SPHK1, BCL2L12P1, DACT1, MPDU1-AS1, CCDC87, ENSG00000233868, PTK2B, LINC01708, ENSG00000278896, CCNP, RNU6-1227P, AC110751.1, TRAPPC3, RNF145, TBL2, ENSG00000269921, RRAD, DLG5, DIS3, NCAPD3, ZNF519, HLCS-AS1, BIRC5, CFL1,
AC018761.2, HSD52, ENSG00000224579, MAGEH1, ST7L, HERC4, WTAP, AC005519.1, GSN, STAT1, POLR2J2-UPK3BL1, AL031280.1, ZNF251, KRT85, ZNF331, MAGI1, MCAM, TYW1B, PPIL4, AC005972.1, LINC02971, NEU1, MIR4491, BTK, ENSG00000250938,
CLEC12A, NCS1, GPAT3, SPTBN5, TPRG1, ROR2, RPS27A, RPL19, GALNT7-DT, AC004080.4, RNFT1, XRRA1, ENSG00000267676, PPIG, TYW5, ETV6, METTL21A, AL031599.1, LOC105374235, TAF12, ARFIP2, AC026202.2, SNHG4, GSTM3, SLC8A2,
RBIS, AC138932.2, STARD10, AL513523.3, STRN4, STMN1, BLOC1S1, MAPT-IT1, RNA5SP64, MYLK2, ENSG00000260992, PVRIG, AC009320.1, VMA21, NF1, MAGEF1, ATP6V1G2-DDX39B, ENSG00000275437, MSTO1, GNG5, GAN, MTATP6P14, GNA12, ZBTB20-AS4, ZNF764,
PLAAT4, TRPC6P5, FAM131A, ADGRD2, SCFD1, MRFAP1L2, NDUFS5, ENSG00000204055, NSRP1, LINC01565, FGD5-AS1, ENSG00000228215, UBE2O, FAM135A, AL136115.1, DPP8, TMED10, IMPG1, MPHOSPH10P1, LRRC61, IGLV3-32, POLD2, PATJ, MAOA, MIR3928,
AP003351.1, RNF103, ENSG00000238058, SELENOI, MIR130AHG, GYG1, RNU12, LINC01354, CREBBP, SCD5, HSPB9, PCNX1, ENSG00000267594, DEPDC5, CBLN3, DCAF16, AL627171.1, RBM22P4, REXO1, AP3S2, CD74, ST20, POLR3F, ANKHD1-EIF4EBP3, ENSG00000227540,
CCNB3, HARS1, MPP1, RHBDF1, TUBB8P5, AC022167.1, GPI, DIO1, P2RY6, RPL28, AC125613.1, SLC3A1, SAT2, ENSG00000213069, RETREG3, RUSF1-DT, ENSG00000249312, TPRA1, AC108516.1, CLIP3, DNM1L, LIPH, RMP24, EFNA4, ENSG00000253702,
SUGT1P4-STRA6LP, ENSG00000271537, PRRC2C, TCF21, POLG, LASP1, TGIF1, TAF8, POMGNT2, CCL7, H4C6, THBS1, ENSG00000279850, SUDS3, AC012508.1, AP001269.4, AC124067.2, ENSG00000278894, CNGA4, HSF2BP, CNOT2, PI4KB, TM4SF1, ENSG00000279901, ENSG00000224307,
MRPL16, DNAAF19, ENSG00000237945, UBTF, ENSG00000280311, NCOA4, TSNAX-DISC1, RALGAPA1, GSAP, ENSG00000234502, MTSS1, SLFN11, PHF8, SYNPO2, INTS1, ENSG00000230832, EPRS1, NDUFS6, NQO1-DT, CLSTN3, RHOD, ENSG00000213122, ZFP36L2, AL157392.3, LRIG3,
CYB5A, LINC01572, TNFSF15, NLN, C11orf91, SBDSP1, IGHV1OR21-1, ENSG00000232057, ANKZF1, LIMA1, TOMM5, PCCB, TSR3, ENSG00000245322, RNU1-141P, ORMDL1, ZNF844, AC018653.3, UBE2E2-DT, CFAP97D1, RPS13P3, ENSG00000278013, GTF2E2, ETFA, SMIM10,
AC034102.3, RUNDC3B, ENSG00000280371, ENSG00000258125, RN7SL615P, TSPAN10, CIRSR, CEBPA-DT, ENSG00000270344, FDX2, UBE2F, WIPF1, CAB39P1, RHOG, IFI27L2, STEAP4, CDCA8, MEPCE, NOC4L, SERPINB10, SIGMAR1, PIGM, ATP13A2, FAM13A, RPL22,
CALN1, TMED4, ADSS2, SERPINB13, PCBP1, HSPA2-AS1, ZFYVE16, ENSG00000239969, LOC105376060, IFITM10, MRO, GINS3, CRIPTO3, POLE4, AC008676.1, CMPK1, ABCA9, ZNF12, ABT1, LAMTOR3, ENSG00000266913, KITLG, TNFSF12, CXorf58, PFKFB3,
NECAB1, B4GALT3, TFAM, CNOT8, RITA1, RUBCNL, ADAMTS1, ENSG00000280363, LYSMD4, SCN4B, CAMKK2, LRRC45, PPIAP50, CA13, KBTBD6-DT, PLCL1, DEFB122, AC090826.2, CCDC198, ZBTB24, SEC24A, RNU5E-1, CDH11, ALG11, RN7SKP99,
NDUFAF4, RPP21, AC005920.1, ENSG00000203441, ENSG00000270469, NELFCD, CDC6, ENSG00000197099, LHFPL2, ENSG00000260537, OXA1L, MASP1, RAB36, NOX4P1, AC239868.3, CTSF, SCIMP, PRR16, INSYN2B, AC024579.1, SLC30A7, ENSG00000281332, CEDORA, HECTD2, PLEKHH3,
DDAH1, AL357078.1, ADA, TMEM259, HINT3, HES1, SLC25A11, TRAJ30, CSNK1G1, PHC2, TM9SF4, TRMT6, SPC25, GPBAR1, PIPOX, ZNF878, AIM2, PRR3, GIPC1, IQSEC1, PPP1R18, RBM14, DNMT1, RPL26L1-AS1, ARHGAP4,
PALMD, ULK3, PRH1, TFAP2A, CWC22, FAM111A-DT, AC021491.3, RXRB, ENSG00000278454, FKBP14, ITPRID2, ENSG00000170919, HMGB1P7, NCDN, MAP4K2, LGI2, GNAO1-DT, RSF1, DAND5, ZNF814, OR2A14, LINC02880, ICAM3, KCNK10, HNRNPAB,
ARF1, ITPKA, ZBTB49, TUB, PARAIL, ARMC9, AC092376.1, SCAMP1-AS1, ZNF730, FAM114A2, MAPK8IP3, ALG1L9P, CELF2, ARIH2OS, BSG, ATP10A, ELMO1, E2F3, SERTAD3, AC007029.1, SLC9A8, TXNL1, STX8, MTMR6, LGALSL,
LOC102724710, AC104123.1, RN7SL12P, YTHDC2, RNU6-757P, ZNF624, SLC12A4, TASP1, FZD5, LINC02356, PUS1, TUBGCP5, ENSG00000267699, MIR4522, ENSG00000260927, AC007014.1, ENSG00000266929, CREBRF, YAP1-DT, TMEM39B, CLPTM1L, ENSG00000270587, ELP5, NR1D1, BAG4,
CAMK2G, TRIM36, SNORA78, PTGES3, NEURL1, CALD1, SNORD54, ABHD12, USP39, LINC01089, PARD3B, RHOBTB1, TSEN15, ZKSCAN4, SMIM26, SLC16A13, ENSG00000234494, RNA5SP298, STX4, ENSG00000267396, ENSG00000169093, METTL4, ENSG00000259498, HNRNPK, COG3,
AL138995.1, RFX1, MYBBP1A, PDCD10, ENSG00000260742, ZNF732, C11orf52, GIMAP3P, RN7SL265P, MIR4633, REEP6, BMP2K, GTSE1, NCALD, EHHADH, RPL21P25, CYC1, DTL, AC015802.5, PDE4D-AS1, APOD, ENSG00000266036, PAK1IP1, AC018521.7, STRADB,
PGAP1, ALG13, AL354892.1, H1-4, MIR191, RNF103-CHMP3, RXRA, ENSG00000259378, LOC100128770, DHFR2, MAGI2-AS3, ARHGAP42-AS1, DARS1, PCSK2, RPS28, ZEB1-AS1, DDI2, KCNK1, CPB1, AC104794.2, KIF17, PRDX1, TMX4, DICER1, PAM16,
NR1H3, NTAN1P2, EIF4B, TRMT2A, RNA5SP151, CTU1, HGD, KLHL36, AP1M2, AC108751.4, S100A13, RLIMP3, CLSPN, ENSG00000280152, AL358332.1, DIP2C-AS1, MIR4706, ENSG00000225806, PARP16, ENSG00000218586, LRRFIP2, BCL10, ANKRD55-AS1, GGCTP1, TRAIP,
TGILR, DZIP1L, PRDM1, ENSG00000233491, SURF1, SOD3, PSMC4, CETN2, AC024267.3, HSPA5-DT, LRPPRC, DGKD, MPLKIP, ATL2, MRPL24, ZBTB11-AS1, LINC02777, FBXW5, TBCB, LOC101927657, NAA20, OPA1, AC121320.1, ZDHHC8, ZBED8L,
SPTAN1, NUP62, MYCL-AS1, WIPI1, PDCL3, MIEF2, ZNF528-AS1, ATP8B4-AS1, TRIM38, CDK2, HELLS, SNX12, PRPSAP1, FRG1CP, POLK, EOLA1, SHLD2, ENSG00000228327, EIF4G2, RNU2-52P, PIBF1, LCMT1, SNX19, LINC01482, PPP6C,
NAA35, ENSG00000240875, RETREG2, MLC1, SOX6, RAB30-DT, NGLY1, ATP7A, AC096736.1, ULBP3, TUSC1, C17orf114, RGS9BP, AL121944.1, ZNF230-DT, AC079209.2, PLXNC1, RIOX1, ZCCHC4, ODAD1, RNU6-920P, TRPC6, MYO19, PPP1R14A, ENSG00000268889,
WDR81, C18orf54, C5orf24, SMAD1, CXCL16, ENSG00000282827, ENSG00000254732, DCAF15, AC103740.2, ZNF112, RNU6-1105P, POLR1G, GLIPR1L1, DEDD2, NAA25, ODAD3, GGT1, ANKMY2, RHPN1-AS1, RRM1, PFKP, INKA2-AS1, AC073957.1, POGZ, LINC02130,
NOL11, PRUNE1, ZNF839, PKNOX2, ENSG00000257564, DMGDH, PMS2P3, PFDN5, SEMA3B, AL049780.2, ENSG00000246323, INTS13, HEIH, ZCWPW1, AC013480.1, RPS6KB2, FECH, ENSG00000278388, MIER1, MASCRNA, CEP152, LAS1L, ERO1A, MILR1, PIN1,
H2BC14, ENSG00000235121, ZYXP1, ATMIN, DGAT2L7P, ENSG00000141979, AC121761.2, ENSG00000223635, CSRNP1, SCAMP5, RNU1-83P, OSBPL1A, RNU5B-1, HSPG2, ENSG00000283430, SLC14A1, LOC124906195, GTF3C3, SNHG20, IDH2, CCDC142, SMARCE1, TENT5C-DT, AC005070.3, EN2,
AC104564.5, FAM50B, GPR155, CFAP54, DAZAP1, CASZ1, ZFYVE27, WDR45, CNTLN, MT-TS2, CCDC47, HSF2, ENSG00000279412, UBE2S, ZNF48, CENPV, NRAS, VGLL3, MEGF8, ENSG00000241907, ZNF702P, ENSG00000253552, OFD1, MT-TM, ENSG00000201308,
RPS20P23, CCDC6, SRBD1, CLDN7, BTBD8, ADGRF4, PCOLCE-AS1, AC106028.2, CROCCP2, GATM, TRIP12, SLC9D1, ENSG00000240328, SLC4A8-AS1, LOH12CR2, TRAJ56, FTO, AC009630.2, C5orf34, CSNK1G3, DNAL1, PNO1, NEU3, GK, ENSG00000234816,
CCNK, FBXO11, XNDC1N, ENSG00000247570, CAPNS1, SYNC, PSMB10, ASTE1, GALNT12, ENSG00000267268, TTC7B, EIF3IP1, AL365258.1, KPTN, FBXO48, ENTREP1, AC011495.3, ASS1, MOB2, RNU1-7P, TMEM109, ENSG00000275069, AC096759.2, EDEM1, MEAF6,
AC005486.1, EARS2, MEF2C, CCT3, KCND2, RTN4RL2, CLASP1, HPF1, RNA5SP531, ZNF827, BRWD3, UFM1, SUCLA2-AS1, KCTD15, AC019211.1, ENSG00000237875, RCC1, ENSG00000245385, RAB5A, RPL26, CFL1P1, CDH24, MESP2, SRPRA, AC084018.1,
AC007637.1, LPXN, ZNF626, RBL2, POU6F1, RNU6-563P, RPL21, AL136131.3, TIMP2, SIDT2, PIK3C3, ZSCAN1, ARHGEF33, CIDECP1, ENSG00000269145, LTN1, RPL12, POLD4, STRIP2, BTNL12P, ENSG00000255471, CYBRD1, LOC101927993, TRPV4, GPSM2,
AC073525.1, CCDC8, TRAJ40, MBD5, ENSG00000180385, KREMEN1, ENSG00000111671, ENSG00000279259, LETR1, WDR38, ENSG00000205622, SLC9A6, ENSG00000266905, RPL8, TFF1, NFIX, ALDH1L2, ATXN2, AC131254.2, MYO18B, GRB2, ID2-AS1, ENSG00000245904, RNF216P1, ZZZ3,
BCL2L15, RDH10, ACVR2B-AS1, TIGD6, ENSG00000261427, DNAH9, ENSG00000231991, LOC730098, RLF, SMC3, PTPN23-DT, ENSG00000158169, AP2A1, PIDD1, LINC01686, MIRLET7IHG, MAP1LC3B2, RN7SL329P, ARAF, ENSG00000171570, RNVU1-3, ENSG00000256825, ENSG00000269243, VIRMA-DT, ENSG00000261595,
NRN1L, ZNF841, CCDC22, ATM, ENSG00000219992, FIRRE, GLIS1, ENSG00000237263, AC008608.2, REST, PNPLA8, ENSG00000229751, SLC30A9, EPM2AIP1, BCL11B, AC104187.1, TCTN1, EIF4EBP3, ADM, ENSG00000251680, ENSG00000257065, ENSG00000283010, AZIN1, ENSG00000253395, AP001432.1,
MZT1, C3orf86P, HCG18, SEC14L1, ENSG00000237352, CDKN1A, TRAJ29, RNA5SP235, ENTPD5, MATK, MPC2, ZMYND8, CREB5, IFT25, FHIP1A, GUSBP11, DDX39B, ENSG00000273299, ENSG00000230294, AC005355.1, AC139530.1, ENSG00000240050, FBXL7, AP003680.1, LINC01629,
ABHD14B, CARS1, GNA11, IL34, SYNJ1, SCYL1, NTAN1, GALNT11, TOMM34, LINC01563, TGFBR2, ENSG00000252139, ZNF627, MAPK6, ENSG00000250362, ENSG00000233098, ADAT3, SNORD15A, IFIT2, PDGFRA, PRKCH-AS1, LOC100859919, FRG1BP, LRRC20, ZNF440,
TMEM178A, ABRACL, LOC101928994, LINC03009, RCL1, POLH, VTRNA2-1, MIR199A2, CBR1, MAP3K4, SF3B1, ALDOC, LINC00645, VPS37D, CEP57, ENSG00000214265, TIGD3, AP001172.1, TLR10, AL512357.1, AC018511.1, CLIP2, APOL6, LSM11, MIR3667HG,
TRAF3, PPP1R14B, MAX-AS1, MYLIP, AP001042.2, PIN4, MORF4L2, C11orf65, MTRF1, TREX1, KIF2A, AC025576.2, PRKD3, PM20D1, IZUMO4, SLC17A5, ACOT11, NCBP2AS2, SLC25A20, CEP83, SLFN12, AC092611.2, PRDX3, ENSG00000227857, CEPT1,
MIR8073, BTN3A3, PEX6, PCDH1, DAPK3, SYNPO, PRORSD1P, LINC00853, ENSG00000266969, KDM4A, AC123595.1, GFOD2, CNOT12, ENSG00000252337, C5orf47, TNFRSF19, PABPN1, MTMR14, AC009097.3, KCTD13, TSPOAP1, SLC35F2, NEK7, DAB2, SNORA48,
RNF149, MACO1, TBXAS1, AC005180.2, RP9, ITGB3, ENSG00000182057, MRPL10, RAPGEF4, ANGEL1, AP000894.4, RAVER1, ENSG00000264148, GALNT13, DGCR2, RNA5SP89, WDR6, LTO1, TXLNG, TP53I13, NUP214, MPV17L2, ENSG00000231170, RNA5SP499, FOSL2-AS1,
KIDINS220, TAF15, TANK, SH3YL1, CHTF18, VIRMA, LCP1, FBXL18, SRCIN1, AL807752.2, ADCY9, ENSG00000272801, CDYL-AS1, RBM4B, FAAP100, KLC2, VPS8, PAWRP1, ENSG00000215790, KANSL2, NIT1, TSPAN8, ZNF546, AC016722.1, HDGF,
ENSG00000227160, ENSG00000244255, ENSG00000133808, HS3ST3A1, FBRS, PPP1R35-AS1, PPP1R12A-AS1, ENSG00000267764, ENSG00000253603, SLC7A8, ENSG00000267340, DHRS3, CALU, DLK1, UBB, MYCBP2, SLC29A1, SIAE, DERA, ZC2HC1C, GNAS, SNAPC4, GAMTP2, AXIN2, ZBTB14,
FEZ2, ENSG00000224238, HEMK2, AC017083.1, ENSG00000264538, LONRF2, ATRN, ZNF219, DNAJC13, ACADS, ARL6IP1, AP000347.2, GSTP1, ENSG00000223679, MPC1, QTGAL, AC103702.1, AC100836.1, AC079328.2, ENSG00000253669, RC3H1-DT, SOWAHC, HSPA9, GSN-AS1, ENSG00000261804,
ENSG00000228201, GNB1-DT, PRPF40B, ZAR1L, PLA1A, ENSG00000204529, BAG6, AGTRAP, AC008429.3, RNU6-287P, ENSG00000250519, ENSG00000278144, ENSG00000220804, TRIP10, ENSG00000258752, ENSG00000260806, RNU6-25P, GPN2, ZNF423, MIR132, LOC101928093, EDA2R, ENSG00000259285, GRIK4, CYB561,
PLPP1, RNU6-991P, ACTR6, LRRC49, ENSG00000213204, LINC02279, BCAR1, TIMM9, CAPN1, ATP6V0A4, ENSG00000144785, ZNF608, RGS13, SVOP, MIR5705, ENSG00000235911, ENSG00000257221, UPP1, ENSG00000248799, AC084125.1, ACTL10, FAM53B, HOXB-AS3, PRMT2, GALE,
POLR2B, YOD1, GABPB2, HDAC4-AS1, DCUN1D3, AC013565.3, VMAC, RPL18A, CYB5R1, MFAP5, WWTR1-AS1, PIK3C2B, ZNF736, MXRA5, AC012150.2, LRP10, IL17B, VPS28, HDAC10, LOC124902062, SLC35B2, ZC3H8, ENSG00000206854, IL4R, PCF11,
GAREM1, SSPN, PNPT1, SYS1-DBNDD2, RBMX, RNU6-921P, KPNA2, RAP2B, STT3A, MTERF4, ZNF487, NME7, ARPC5L, DAXX, MT-TI, NT5C, C1orf35, AP001267.2, TUBB4B, DVL3, FEM1B, GTF2A2, MRPS23, ENSG00000267299, NEK9,
ENSG00000213178, MIR4492, TRAPPC1, FDFT1, ENSG00000276771, SEZ6L2, GORASP2, ENSG00000237276, KDM2B, FKBP9, MOB1A, MT-TP, HIRA, STK4-DT, AP000873.3, MORN2, TMEM63B, ADHFE1, ENSG00000273537, DDX3X, ITGB8-AS1, TPT1, OGFOD1, CSTPP1, AL360012.1,
ENSG00000227438, AC008735.2, ENSG00000263063, TAS1R1, ENSG00000223873, VRK2, ENSG00000227038, SLC39A9, PPP2R3C, SPSB3, SLC7A5P1, CPSF6, MMUT, ADAM10, RRAGC-DT, DYNLT4, EN2-DT, POLD3, SYNGAP1, ZNF646, RILPL2, SQLE, PPFIA2, APIP, LINC02848,
SERGEF, CAP1P2, ENSG00000273677, CHAC1, FAM114A1, FXYD2, TUBA4A, MTCH2, AL353801.3, ENSG00000234814, JUN, ZNF33A, LOC124900414, ZFAND2B, KXD1, SPTY2D1, NELFE, ENSG00000227634, OXR1, WDFY2, ENSG00000213488, DCP1A, ENSG00000279254, LRRC71, SKP2,
AC005244.2, FAM174A-DT, NFS1, SUCLA2, RPL32P32, TBK1, SETDB2, HVCN1, ENSG00000274491, AL139286.2, ATG4B, MDM4, PLAUR, LLPH-DT, TNC, NBEAP4, AMOTL2, SNAP47, TMEM120B, RBBP8, AL136090.1, ENSG00000225650, ENSG00000257433, TENT4B, RAB9A,
LOC100421347, ZCCHC24, ZNF567, CYP51A1, MTLN, LINC02167, KRI1, ETV4, LRRC74B, RBM39, ENSG00000254553, CPOX, PIK3CD, RBM8A, MAPK6-DT, AL080276.2, ENSG00000237025, IMP3, HBP1, ENSG00000242440, TBC1D1, RPL31P23, CDKN2C, PAF1, CDK5,
SLC27A2, HARBI1, MS4A7, WDFY3-AS2, CAD, C15orf61, SENP6, ENSG00000267905, ZNF2, SEPTIN4-AS1, ZNF385A, ZNF829, AIFM1P1, SNORD13, MECP2, SH2D6, ENSG00000244627, TNRC6B, RNA5SP31, ENSG00000268266, CFAP96, LINC03013, SNRNP48, ADAM9, EEA1,
FLJ42393, STC2, RPL21P107, RNF24, DHRS9, ENSG00000223884, AC011595.1, C12orf60, TAF11, LOC124900554, ANGPTL2, UBR7, KANSL1, HILPDA-AS1, FAAP24, AC090213.1, ENSG00000169084, ECD, INTS15, SERINC4, LINC01638, ENSG00000235214, ENSG00000280154, GPC1, LAMB4,
FDX1, NSMCE3, SETD1B, MTFR2, ENSG00000231711, LOC100996660, ENSG00000235665, ENSG00000228015, TOX2, EFCAB5, ELMO3, ENSG00000270069, TNFRSF10B, LOC101929270, RBM22, MDH1B, ZRSR2, EXOSC6, BCL6, VAPB, LOC124902280, JARID2-AS1, DPY19L1, SNCAIP-AS3, SEC61G-DT,
SLC12A9, AC005920.3, AL359710.1, CNOT6L, ASPSCR1, ATP6V1B2, SLC25A17, COLQ, DAZAP2, LOC107984948, MSMO1, LEFTY2, AJAP1, LINC01802, CXCL14, DPY19L3, ETFRF1, HSPA4, ENSG00000270705, GTPBP1, ENSG00000274605, C1QL1, MELK, MFGE8, STRN3,
PWWP2A, SGMS2, MIR3926-2, ZNF337, ASPM, GSK3B-DT, DHX32, UQCC1, SDHB, AC004895.1, HELZ2, MNT, SREK1, HOXA10-AS, SSTR5-AS1, MRPS14, THAP5, DPP10-AS3, RAPH1, ENSG00000280167, AHCTF1, PTPRR, CSRNP2, SNORD93, ENSG00000241462,
TIMM13, RPL31, MIR3163, LOC124903372, PELI1, ENSG00000267261, SSNA1, RAD54L, IL12A, SPOPL, DPY19L2P2, ENSG00000272524, PTGER4, TNFSF18, ANAPC2, SUMO2, SEPSECS, FBXW2, MSANTD2, IGSF22, DPYD, LINC02901, CDKN2D, HSD17B2, ENSG00000226944,
ADAMTSL2, ENSG00000270371, ORMDL3, MOCS3, MLF2, RNF121, OSGEP, MACROH2A1, ERH, ZNF511-PRAP1, PABIR1, ENSG00000237775, ENSG00000206976, ENSG00000250424, ENSG00000223724, DHDDS, SASH1, ALDH3B2, RNF43, ENSG00000228323, BTAF1, EDRF1-AS1, PHAF1, HCG9, GPR176,
ATP2A2, EIF4E, SF3A1, RNU7-73P, AC120114.2, WASHC2A, ENSG00000279100, EPB41, NIBAN2, CERS6, GTF3C5, ELOA-AS1, ENSG00000259316, ELOVL7, R3HDM2-DT, TBC1D12, GCSAML, ARMCX5-GPRASP2, OVOL1, AL033528.2, HERPUD1, ZNF721, TWF1, ENSG00000233934, AL109811.4,
CLIP4, LONP2, PCDHA4, TIGD2, AL512380.2, DDX56, NUP93-DT, YTHDC1, ABITRAM, COPA, AC012065.1, MCM9, AC098850.2, ARAP3, NANOS3, BRMS1, FBXO10, WRNIP1, CHUK, TEN1, ENSG00000249846, CHRD, RTL10, ZNF140, TRGJP1,
ATOH8, ENSG00000241067, PABPC5, ENSG00000232044, IMPACT, COL4A2, CD99, ISOC1, RIMKLB, CCDC148, TNS1, CNPY2, MIR548C, LINC02396, UQCRH, SAMD14, LINC02800, PAX9, SF3B4, PPWD1, ACTB, COQ6, ENSG00000271159, XRCC6, CTIF,
DDX1, ZNF229, TRMT2B, SPAG7, CDH3, ENSG00000258993, MACIR, ITPKB-IT1, AL392172.1, PPAN, ST8SIA4, SAE1, ENSG00000236677, RIOK1, MEIG1, ENSG00000262304, ALS2CL, OAF, LINC01336, RNA5SP131, AC087623.2, TRMT61A, ENSG00000233975, TCF19, LOC105375556,
AC245140.2, CPT2, RPL35, XTBD1, MIR2113HG, PDXK, TSPAN19, ENSG00000255663, CFAP144, EXOC2, ACKR4, ADAMTSL4, ARHGAP45, TBC1D31, ENSG00000232750, ZNF254, GLRX3, ADAMTS3, ENSG00000262810, ZNF579, SPRYD7, BCL2L11, LRP8, U2SURP, RNF122,
TSHZ2, AL139099.4, SGK1, BRPF1, PGLYRP2, LINC00303, DEPDC1B, LOC105370777, ENSG00000216621, RCAN2, ENSG00000257718, ENSG00000279562, ZNF239, ENSG00000253695, ADRA1D, FMR1-AS1, EIF2S3P1, PMAIP1, YME1L1, GATA6-AS1, CEP55, ENTPD4, PXDC1, THPO, C13orf46,
LGALS3BP, EFNB1, ENSG00000258469, NDUFB4, VPS16, AC246680.1, FTSJ3, IGF2R, ADGRL1, RNU6-9, DET1, NOLC1, MCTP1, AC051619.7, CEBPZ, ENSG00000280671, ENSG00000205794, WIZ, CPSF4L, GCC2, UBR5, IER3, MIR5191, TMEM165, NR1H2,
GAB2, ABCB9, ENSG00000267581, GLT8D2, C14orf93, INPP5B, DTWD1, COPB2, ERV3-1, NINJ1, KALRN, CYP4V2, ENSG00000279660, ACTR10, DDAH2, PLAA, ZNF133, TMEM263, EHD2, BMAL1, ENSG00000253455, KPNA5, AL355297.2, MIR3165, PRKAB1,
RPP38, AC021739.2, PPP6R3, GLIPR2, IRAK1BP1, SMG9, ENSG00000283590, RNF216, LINC01778, PRMT5, LTBP2, INSR, AC113391.2, MSL3, DYNC1LI2-DT, WDR4, NOL10, ZCCHC9, PHGDH, PBK, SRRM3, AC074050.2, LRCH1, FKBP15, OR51A8P,
TAF6L, TRBV10-1, ATE1, PCGF5, C16orf95, ENSG00000224851, SMPD1, SIRT6, KIAA0408, KHDC1, TSC2, MYOM2, ATL1, AC073316.1, ENSG00000276107, METTL9, MKLN1-AS, SCAMP2, STARD5, DDX41, KIFC1, PRKCB, AP001267.4, AC112721.2, KCNH1,
NELFB, KLF2-DT, SDHAP1, RAG1, RPL34P6, FAM86GP, TRBV12-2, UAP1, LIMS1-AS1, LOXL1, ENC1, B3GALT4, RNU6-813P, MRPL51, KRT7, ARK2N, GBA1, AC008438.2, AC136475.7, LINC01322, CKAP2L, TIMM23B, PSMD2, AL512306.3, ENSG00000253234,
SNRNP25, MRPL47, AC112220.2, ROPN1L, SMAD7, RAB12, RPL23AP79, LINC02872, ENSG00000264300, SRRM2, AC008115.1, COQ5, JAK1, RFK, AMPD2, KDM8, KCNIP2, RPS6, TMEM237, ENSG00000241990, BRI3, AC128709.3, HMBOX1, TBC1D9, AKAP10,
ATXN7L3-AS1, ANAPC10, AC096649.1, SLC24A4, DNTTIP1, DOK5, PLAT, MORC4, ENSG00000250962, THAP9, ZNF787, WAPL, TMEM121B, ALKBH5, LINC01278, TMEM79, FERMT3, CRPPA, CRY2, CLINT1, FRG1-DT, CFAP95-DT, AP000350.5, AF213884.3, POC5,
MIR6864, H2BC17, ENSG00000152926, TPMT, FASTKD5, FOXO3, ERMP1, THRSP, CHM, AC103564.1, AP001160.2, ZNF823, CRB3P1, ENSG00000259577, TLE1, AC010205.1, ENSG00000232104, PSD, PITPNC1, SFRP4, KIF20A, TAGAP, AC092422.1, TXNRD2, RFFL,
COPS3, CDON, CD82, ENSG00000261242, MT-ND1, VAMP4, DSCAML1, AC113615.1, NOP35P1, HS6ST1, ANXA9, NAXE, FBXL22, RAB3IL1, CD109, GALC, SP5, MT-TS1, CHCHD3, S100A6, HNRNPLL, AP001107.3, CASC11, MAPKAPK5-AS1, XIAP,
SPICE1, AKIRIN1, WDR48, AGBL2, ENSG00000253401, ZNF611, PSAP, AC106795.2, QRICH1, SESN3, PLAGL1, GCH1, SNTB1, ENSG00000272277, ODF2, AC074286.1, CSNK2A1, LOC100128362, PRKAG2, IGDCC3, ENSG00000263460, DIAPH2, LIG1, INO80C, AKR1E2,
GJC1, ENSG00000259867, RBPMS, DHX9, AC091965.1, ACAT2, SLC25A18, ZNF606, SRPK2, RNVU1-27, HACE1, ENSG00000197943, SMDT1, BMS1P4, CNTN4, MIR5696, SPDYA, ZNF746, LOC124904154, MAP3K3, ADAMTS17, TIMP1, BIRC2, HAGH, KCTD16,
CDK13, KCNMB4, ENSG00000245910, DNASE1, CETN3-AS1, SGCE, GNS, LAG3, TOMM7, TRIM56, BRPF3, CMC1, ZNF486, SKIL, DNAJC3-DT, GCNT2, PNLIPRP3, EDC3, TMEM69, POLR1HASP, GSTO2, TTC9C, PCBP4, XRN1, ENSG00000272410,
ENSG00000282922, RUBCN, LINC00863, NSUN4, EPS8L1, MT-ND4, CHMP1A, RNU6-739P, YARS1, UBE2M, NAV2, AC044849.1, CAPN8, ENSG00000237848, SBK1, AMIGO3, SAC3D1, PSD3-AS1, ENSG00000259060, RN7SKP155, FAM241A, RAB14, RBM27-POU4F3, ALYREF, UTS2B,
SNED1, ENSG00000258754, AC069213.1, LTBR, TWIST1, KLHL38, HPS5, ENSG00000270412, ENSG00000273345, ELSPBP1, RPL23AP66, ENSG00000216775, MFSD8, TTC28-AS1, EIF1B, ZNF561-AS1, AC091564.6, MBNL1, RNU6-763P, STING1, CWC27, UNC93B1, LACTB2, TYSND1, H2BC7,
GLUD1P3, PLEKHA8P1, SLC38A2-AS1, MPZL3, RPL14, ARRB1, ENSG00000254893, Z99943.1, RAB2B, RBM20, CA10, EBAG9, AC015912.3, UHRF2, TUBE1, CSTF1, MAN2A2, ENSG00000259251, INTS9, LOC124902081, SIX1, NDUFA11, CEP95, FETUB, ATG13,
MIR3912, RHNO1, DUSP16, JAZF1, FABP9, RHOC, ENSG00000225807, BCL2L2, GPRACR, SCARF2, ZNF433, AOC2, CFAP58-DT, CAAP1, NKX3-1, KRT2, PPM1A, DNAJA1, ENSG00000236327, AC123595.2, CATIP-AS1, LOC124900291, AC111182.1, LZTR1, LINC01104,
CBR4, RPLP2P4, CIPC, ENSG00000256594, C22orf31, SYT9, DIAPH1, LOC100130612, ARPP21, CDC123, LOC100421402, ZC2HC1B, ZNF253, IPO5, MBOAT7, MAK16, THOC7, RBL1, HSPB3, MFNG, HAND2-AS1, ENSG00000225185, TCTN3, USP36, FGF17,
ARHGEF26-AS1, CAMP, AC107909.1, GPAM, MZT2A, ENSG00000258536, FAM86B2, CYP2R1, HEG1, LOC105372435, AC015712.7, ENSG00000219222, HOTAIRM1, HS1BP3-IT1, NOP10, TMEM115, RASGRF1, CASTOR3P, DCTN3, AC020978.5, TNFRSF10B-AS1, HOXA13, PARP11, AL022315.1, GABARAPL1,
PHACTR2, RWDD3-DT, SON, VPS50, DROSHA, FGFR4, AC135166.1, ZNF443, SEC1P, ENSG00000277966, SRRD, VAMP2, USP38-DT, NFKBIL1, GLTP, EFNA5, SSBL3P, EML4, BAZ1A, ABLIM3, UBE4A, TLR4, MIR212, CAMLG, USP53,
ENSG00000239408, EIF4E3, ENSG00000251526, LAIR1, QKI, ENSG00000274874, CCDC88C-DT, PPP2R5C, ENSG00000280073, DDIAS, CHAF1B, ENSG00000240704, P2RY2, EMX2OS, RAPGEFL1, PTGS1, C15orf40, SUGT1, LOC112268198, LRRC37A3, ENSG00000243193, DRD4, IGHVII-22-1, ENSG00000120341, RPL17P32
